Gene group: Proteasome regulatory particle non-atpases (RPN)
Species: Drosophila melanogaster
Database: FlyBase gene groups
Identifier: FBgg0001556
Parent terms: subgroup of Proteasome regulatory particle subunits (PSM19S)

Members (16):
- Rpn1 (Regulatory particle non-ATPase 1)
- Rpn10 (Regulatory particle non-ATPase 10)
- Rpn11 (Regulatory particle non-ATPase 11)
- Rpn12 (Regulatory particle non-ATPase 12)
- Rpn12R (Regulatory particle non-ATPase 12-related)
- Rpn13 (Regulatory particle non-ATPase 13)
- Rpn13R (Regulatory particle non-ATPase 13-related)
- Rpn2 (Regulatory particle non-ATPase 2)
- Rpn3 (Regulatory particle non-ATPase 3)
- Rpn5 (Regulatory particle non-ATPase 5)
- Rpn6 (Regulatory particle non-ATPase 6)
- Rpn7 (Regulatory particle non-ATPase 7)
- Rpn8 (Regulatory particle non-ATPase 8)
- Rpn9 (Regulatory particle non-ATPase 9)
- Uch-L5 (Ubiquitin carboxy-terminal hydrolase L5)
- Uch-L5R (Uch-L5-related)
